GO term: heparan sulfate proteoglycan binding
Species: Rattus norvegicus
Database: Gene Ontology annotations
Description: Binding to a heparan sulfate proteoglycan, any proteoglycan containing heparan sulfate as the glycosaminoglycan carbohydrate unit.
Identifier: GO:0043395
Parent terms: is a proteoglycan binding
Aspect: molecular function
Evidence codes: IDA direct assay; IEA electronic annotation; IMP mutant phenotype; ISO sequence orthology; ISS sequence or structural similarity

Genes annotated directly (8):
- Sema5a (semaphorin 5A): enables, IMP PMID:15603739
- Ptprs (protein tyrosine phosphatase, receptor type, S): enables, ISS
- Slit1 (slit guidance ligand 1): enables, IDA PMID:10364234
- Slit2 (slit guidance ligand 2): enables, IDA PMID:10364234
- Dag1 (dystroglycan 1): enables, IEA; ISO
- Lipc (lipase C, hepatic type): enables, IMP PMID:15102889
- Fst (follistatin): enables, IDA PMID:12867435
- Hpse2 (heparanase 2 (inactive)): enables, IEA; ISO

Genes annotated directly: enables, ISO (10):
App, Atp1a3, Cfh, Chrd, Comp, Fbln7, Itgam, Lrrtm4, Pla2g2d, Ptprc

Genes annotated directly: enables, ISS; ISO (5):
Hrg, Hrgl1, Lpl, Apoe, Agrn
